Gene set: grk7
Organism: Homo sapiens
Source: Harmonizome dataset GeneRIF Biological Term Annotations
Set type: biological term
Association: gene-biological term associations from literature-supported statements describing functions of genes
Measurement: association by literature curation
G protein-coupled receptor kinase 7. This gene encodes a member of the guanine nucleotide-binding protein (G protein)-coupled receptor kinase subfamily of the Ser/Thr protein kinase family. It is specifically expressed in the retina and the encoded protein has been shown to phosphorylate cone opsins and initiate their deactivation. [provided by RefSeq, Jul 2008] (NCBI Entrez Gene Database, 131890)

Genes (2):
- GRK1 (G protein-coupled receptor kinase 1)
- GRK7 (G protein-coupled receptor kinase 7)
